GO term: acetyl-CoA transmembrane transporter activity
Species: Candida parapsilosis CDC317
Database: Gene Ontology annotations
Description: Enables the transfer of acetyl-CoA from one side of a membrane to the other. Acetyl-CoA is a derivative of coenzyme A in which the sulfhydryl group is acetylated; it is a metabolite derived from several pathways (e.g. glycolysis, fatty acid oxidation, amino-acid catabolism) and is further metabolized by the tricarboxylic acid cycle. It is a key intermediate in lipid and terpenoid biosynthesis.
Identifier: GO:0008521
Parent terms: is a organophosphate ester transmembrane transporter activity; is a nucleobase-containing compound transmembrane transporter activity; is a sulfur compound transmembrane transporter activity
Aspect: molecular function
Evidence codes: IEA electronic annotation

Genes annotated directly (1):
- CPAR2_402960 (uncharacterized protein): enables, IEA
